Organism: Gallus gallus
Source: Gene Ontology annotations
Aspect: cellular component
Evidence codes: IBA biological aspect of ancestor; IDA direct assay; IEA electronic annotation

Genes annotated directly (2):
- AGRN (agrin): located in, IDA PMID:7852425
- VCL (vinculin): located in, IDA (part of latissimus dorsi muscle; part of muscle cell) PMID:3924918

Genes annotated directly: is active in, IEA (18):
A0A8V0X5B8 CD2AP CHRND COLQ DLGAP3 DLGAP4 DNAJC5 ERBB2 ERBB4 ITGA3 LAMA2 LAMA4 LAMA5 LARGE1 NEFL NGFR SARM1 STXBP5L

Genes annotated directly: located in, IEA (17):
CDH15, LRP4, DOK7, MYH9, ITGB1, SV2A, P2RX7, A0A8V0Z3T2, MUSK, CHRNA1, MYH10, A0A8V0YZ16, COX16, SLC5A7, PRKAR1A, COL4A5, TRIP4

Genes annotated directly: is active in, IBA | located in, IEA (6):
DLG1 DLG2 DLG3 PDZRN3 RAPSN UTRN

Genes annotated directly: is active in, IBA (6):
- A0A8V0Y343
- FCHSD1 (FCH and double SH3 domains 1)
- FCHSD2 (FCH and double SH3 domains 2)
- LOC415414 (unc-13-like)
- SNTA1 (syntrophin alpha 1)
- UNC13A (unc-13 homolog A)

Further genes annotated to more specific terms (1):
- BLOC1S6 (biogenesis of lysosomal organelles complex 1 subunit 6)

GO term: neuromuscular junction
The junction between the axon of a motor neuron and a muscle fiber. In response to the arrival of action potentials, the presynaptic button releases molecules of neurotransmitters into the synaptic cleft. These diffuse across the cleft and transmit the signal to the postsynaptic membrane of the muscle fiber, leading to a change in post-synaptic potential.
Identifier: GO:0031594
Parent terms: is a synapse
Child terms with annotated genes: postsynapse of neuromuscular junction (1)
